DNA photolyase activity
Danio rerio, Gene Ontology annotations

Catalysis of the repair of a photoproduct resulting from ultraviolet irradiation of two adjacent pyrimidine residues in DNA.

Identifier: GO:0003913
Parent terms: is a carbon-carbon lyase activity; is a catalytic activity, acting on DNA
Child terms with annotated genes: deoxyribodipyrimidine photo-lyase activity (3)
Aspect: molecular function
Evidence codes: IEA electronic annotation

Genes annotated directly (2):
- cpdp (CPD photolyase): enables, IEA
- cry-dash (cryptochrome DASH): enables, IEA

Further genes annotated to more specific terms (1):
si:ch1073-390k14.1
